IMPDH2 (Homo sapiens): relations recorded in MSigDB transcription factor motif sets

IMPDH2 has its expression controlled by E2F1; FOXF2; FOXJ1; FOXO1; FOXO3; FOXO4; FOXQ1; IL10; NKX2-1; PAX4; POU3F2; RB1; SREBF1; TFDP1; TGIF1.